microRNA set: alpha-N-acetylneuraminate alpha-2,8-sialyltransferase activity (GO:0003828)
Species: Mus musculus
Database: miEAA, GO Annotations indirect mature

microRNAs (31):
mmu-miR-374b-5p, mmu-miR-24-3p, mmu-miR-466o-3p, mmu-miR-466i-5p, mmu-miR-3572-3p, mmu-miR-19b-3p, mmu-miR-882, mmu-miR-93-5p, mmu-miR-741-3p, mmu-miR-181a-5p, mmu-miR-376c-3p, mmu-miR-30e-5p, mmu-miR-20b-5p, mmu-miR-185-5p, mmu-miR-149-5p, mmu-miR-20a-5p, mmu-miR-106b-5p, mmu-miR-106a-5p, mmu-miR-26a-5p, mmu-miR-7b-5p, mmu-miR-466n-3p, mmu-miR-466l-5p, mmu-miR-17-5p, mmu-miR-301b-3p, mmu-miR-3062-5p,
mmu-miR-1943-5p, mmu-miR-466m-3p, mmu-miR-466d-5p, mmu-miR-3473a, mmu-miR-9-5p, mmu-miR-466k
